Organism: Mus musculus
Source: CellMarker 2.0
Tissue: Lung
Condition: normal

Marker genes (2):
- Ccr6 (C-C motif chemokine receptor 6): experiment (PMID 33772013)
- Il23r (interleukin 23 receptor): experiment (PMID 33772013)

Cell type: γδ17 T cell, Lung
Papers: Host-derived lipids orchestrate pulmonary γδ T cell response to provide early protection against influenza virus infection. Nature communications 2021 (PMID 33772013)
